Cross-presentation of particulate exogenous antigens (phagosomes)
Rattus norvegicus, Reactome, Enrichment Map gene sets

Identifier: 10185891
Note: members projected from human orthologs

Genes (8):
- Itgb5 (integrin subunit beta 5)
- Cd36 (CD36 molecule)
- Ncf1 (neutrophil cytosolic factor 1)
- Cybb (cytochrome b-245 beta chain)
- Ncf4 (neutrophil cytosolic factor 4)
- Ncf2 (neutrophil cytosolic factor 2)
- Itgav (integrin subunit alpha V)
- Cyba (cytochrome b-245 alpha chain)
